Organism: Homo sapiens
Source: Probes & Drugs

Targets (4):
- FTL (ferritin light chain): biochemical pActivity 4.5
- KMT2A (lysine methyltransferase 2A): biochemical pActivity 4.5
- MEN1 (menin 1): biochemical pActivity 4.5
- POLB (DNA polymerase beta): biochemical pActivity 4.5

Compound: PD225978
